mmu-miR-453 (microRNA 453)
Mus musculus, RegNetwork

Targets (138):
4931414P19Rik, 4933409K07Rik, 5330439B14Rik, Abcf3, Actl11, Adgrb2, Agap2, Akap6, Akip1, Akirin2, Alg14, Alg9, Anxa9, Ap4e1, Arfip1, Asap3, Asb11, B3galnt2, B3gat3, BC067074, Btaf1, Calr, Ccndbp1, Cct3, Cd207,
Cgrrf1, Chchd3, Chmp4b, Cnih2, Cntnap4, Cpa1, Cuedc1, Dchs1, Ddx52, Dedd, Dusp8, Dyrk2, Ebp, Edc4, Eef2k, Efna1, Eif4e2, Eif4ebp3, Entpd7, Erlec1, Fam3c, Fen1, Fgfr1, Fnta, Fry,
Gabrp, Gba2, Gdpd1, Gem, Gna13, Gpt, Grin2b, Grm3, Gtf3c5, H3f3a, Hace1, Hacl2, Hcfc1r1, Heatr6, Hrh2, Hspa4l, Hsph1, Igbp1, Igsf10, Il1b, Il21r, Inava, Iqcf3, Krr1, Krt24,
Krt9, Lrrn3, Ltn1, Lurap1l, Mapk8, Melk, Micos13, Mrps35, Msh3, Nags, Nsd2, Nudt16l1, Obi1, Pakap, Pbx3, Pcbp4, Pcdh12, Pdzd4, Pianp, Plch1, Pld2, Plekhh3, Pon3, Ppp1ca, Pramel39-ps,
Psd2, Rab3b, Rbms3, Rrad, Serf2, Serpinh1, Sgms1, Sh2b1, Six1, Slc14a2, Slc24a2, Slc26a7, Slc30a8, Snta1, Sox11, Spaca6, Syngr1, Tet3, Thada, Tmc5, Tmem117, Tmem143, Tmem230, Tmem86a, Tor2a,
Ttc13, Ttc28, Ttyh1, Ubald1, Upk3bl, Usp34, Vav1, Vrk2, Ydjc, Ylpm1, Zbtb21, Zfp335, Zic2
